Organism: Homo sapiens
Source: DisGeNET, all sources
Class: Disease or Syndrome

Score 0.1 to 0.3 (1):
- ITPR2 (inositol 1,4,5-trisphosphate receptor type 2)

Score below 0.1, mostly text-mined (76):
- DIO2 (iodothyronine deiodinase 2)
- HLA-DRB1 (major histocompatibility complex, class II, DR beta 1)
- TXNRD2 (thioredoxin reductase 2)
- ACAN (aggrecan)
- PIK3CA (phosphatidylinositol-4,5-bisphosphate 3-kinase catalytic subunit alpha)
- PIK3CB (phosphatidylinositol-4,5-bisphosphate 3-kinase catalytic subunit beta)
- PIK3CD (phosphatidylinositol-4,5-bisphosphate 3-kinase catalytic subunit delta)
- PIK3CG (phosphatidylinositol-4,5-bisphosphate 3-kinase catalytic subunit gamma)
- CHST13 (carbohydrate sulfotransferase 13)
- FAS (Fas cell surface death receptor)
- CASP3 (caspase 3)
- CTNNB1 (catenin beta 1)
- FRZB (frizzled related protein)
- GPX1 (glutathione peroxidase 1)
- GPX4 (glutathione peroxidase 4)
- IL1A (interleukin 1 alpha)
- IL1B (interleukin 1 beta)
- IL6 (interleukin 6)
- TNF (tumor necrosis factor)
- VEGFA (vascular endothelial growth factor A)
- GDF5 (growth differentiation factor 5)
- CHST12 (carbohydrate sulfotransferase 12)
- BAX (BCL2 associated X, apoptosis regulator)
- BCL2 (BCL2 apoptosis regulator)
- BGN (biglycan)
- C5 (complement C5)
- CASP8 (caspase 8)
- COL2A1 (collagen type II alpha 1 chain)
- COL9A1 (collagen type IX alpha 1 chain)
- COL10A1 (collagen type X alpha 1 chain)
- COL11A1 (collagen type XI alpha 1 chain)
- HAPLN1 (hyaluronan and proteoglycan link protein 1)
- DAPK3 (death associated protein kinase 3)
- DCN (decorin)
- CFD (complement factor D)
- FGF8 (fibroblast growth factor 8)
- FGF12 (fibroblast growth factor 12)
- FGFR3 (fibroblast growth factor receptor 3)
- GABPA (GA binding protein transcription factor subunit alpha)
- GPR18 (G protein-coupled receptor 18)
- GPX3 (glutathione peroxidase 3)
- HABP2 (hyaluronan binding protein 2)
- IGFBP2 (insulin like growth factor binding protein 2)
- IGFBP3 (insulin like growth factor binding protein 3)
- CD46 (CD46 molecule)
- MMP1 (matrix metallopeptidase 1)
- MYC (MYC proto-oncogene, bHLH transcription factor)
- NFE2L2 (NFE2 like bZIP transcription factor 2)
- PTHLH (parathyroid hormone like hormone)
- RAC2 (Rac family small GTPase 2)
- RAN (RAN, member RAS oncogene family)
- SELENOP (selenoprotein P)
- TACR1 (tachykinin receptor 1)
- TGFB1 (transforming growth factor beta 1)
- TGFBR1 (transforming growth factor beta receptor 1)
- ADAM12 (ADAM metallopeptidase domain 12)
- FZD1 (frizzled class receptor 1)
- FADD (Fas associated via death domain)
- SELENOF (selenoprotein F)
- ADAMTS4 (ADAM metallopeptidase with thrombospondin type 1 motif 4)
- ADAMTS1 (ADAM metallopeptidase with thrombospondin type 1 motif 1)
- UST (uronyl 2-sulfotransferase)
- RIPK3 (receptor interacting serine/threonine kinase 3)
- ADAMTS5 (ADAM metallopeptidase with thrombospondin type 1 motif 5)
- MPRIP (myosin phosphatase Rho interacting protein)
- CD2AP (CD2 associated protein)
- ABI3BP (ABI family member 3 binding protein)
- CHST11 (carbohydrate sulfotransferase 11)
- ASPN (asporin)
- SELENOS (selenoprotein S)
- ZGPAT (zinc finger CCCH-type and G-patch domain containing)
- ATG4C (autophagy related 4C cysteine peptidase)
- HS6ST2 (heparan sulfate 6-O-sulfotransferase 2)
- SFXN1 (sideroflexin 1)
- PPARGC1B (PPARG coactivator 1 beta)
- MIR23B (microRNA 23b)

Disease: Kashin-Beck Disease
UMLS: C2745963
